WAPL (Homo sapiens): relations recorded in MSigDB transcription factor motif sets

WAPL has its expression controlled by FOXO4; GATA1; GATA6; PAX4; POU3F1; VSX1; ZNF384.